Relations of Homo sapiens MBNL1 in curated interaction databases, through Pathway Commons

MBNL1 interacts with A2ML1 (BioGRID) [PMID 33961781]; ABCA12 (BioGRID) [PMID 33961781]; ABI3BP (IntAct/BioGRID) [PMID 21988832]; ACOX1 (BioGRID) [PMID 33961781]; ACP3 (BioGRID) [PMID 33961781]; ACP7 (BioGRID) [PMID 33961781]; AEN (IntAct/BioGRID) [PMID 25416956]; AGO2 (BioGRID) [PMID 32414810]; AHNAK2 (BioGRID) [PMID 33961781]; ALB (BioGRID) [PMID 33961781]; ALDH3A1 (BioGRID) [PMID 33961781]; ALOX12B (BioGRID) [PMID 33961781]; ALOX15 (BioGRID) [PMID 33961781]; ANKRD22 (BioGRID) [PMID 33961781]; ANXA8 (BioGRID) [PMID 33961781]; APOA1 (BioGRID) [PMID 33961781]; APOA4 (BioGRID) [PMID 33961781]; APP (BioGRID) [PMID 21832049]; ARHGAP1 (BioGRID) [PMID 33961781]; ARL8B (BioGRID) [PMID 33961781]; ATG16L1 (BioGRID) [PMID 30196744]; ATL3 (BioGRID) [PMID 33961781]; ATP6V1H (BioGRID) [PMID 33961781]; ATXN1 (IntAct/BioGRID) [PMID 25959826, 32814053]; BAG1 (BioGRID) [PMID 33961781].
MBNL1 interacts with BAG2 (BioGRID) [PMID 33961781]; BCAS2 (BioGRID) [PMID 34133714]; BICD2 (BioGRID) [PMID 33961781]; BIN1 (BioGRID) [PMID 21623381]; C1QC (BioGRID) [PMID 33961781]; C3 (BioGRID) [PMID 33961781]; CALML3 (BioGRID) [PMID 33961781]; CALML5 (BioGRID) [PMID 33961781]; CAPZB (BioGRID) [PMID 35271311]; CBR1 (BioGRID) [PMID 33961781]; CBR3 (BioGRID) [PMID 33961781]; CD207 (BioGRID) [PMID 33961781]; CELF1 (IntAct/BioGRID) [PMID 16946708, 29395067]; CERS3 (BioGRID) [PMID 33961781]; CFH (BioGRID) [PMID 33961781]; CKAP4 (BioGRID) [PMID 33961781]; CLIC3 (BioGRID) [PMID 33961781]; CLIP1 (BioGRID) [PMID 33961781]; CP (BioGRID) [PMID 33961781]; CPA4 (BioGRID) [PMID 33961781]; CRYBG1 (BioGRID) [PMID 33961781]; CTSV (BioGRID) [PMID 33961781]; CUL3 (BioGRID) [PMID 35563538]; CUL4A (BioGRID) [PMID 32235678]; CYB5A (BioGRID) [PMID 33961781].
MBNL1 interacts with CYP4F22 (BioGRID) [PMID 33961781]; DAB1 (IntAct/BioGRID) [PMID 25416956, 29892012]; DAP3 (IntAct/BioGRID) [PMID 26496610]; DAZL (BioGRID) [PMID 29395067]; DCAF12 (BioGRID) [PMID 37689310]; DCAF4 (BioGRID) [PMID 37689310]; DDX17 (BioGRID) [PMID 21900255]; DDX5 (BioGRID) [PMID 21900255]; DHRS1 (BioGRID) [PMID 33961781]; DHX9 (BioGRID) [PMID 21900255]; DMRTB1 (BioGRID) [PMID 34133714]; DNAJB6 (BioGRID) [PMID 33961781]; DNM2 (BioGRID) [PMID 33961781]; DSC2 (BioGRID) [PMID 33961781]; DSC3 (BioGRID) [PMID 33961781]; DSG3 (BioGRID) [PMID 33961781]; DTX2 (BioGRID) [PMID 35198878]; DUOX1 (BioGRID) [PMID 33961781]; E2F1 (BIND) [PMID 12808131]; EHD1 (BioGRID) [PMID 33961781]; ELAVL1 (BioGRID) [PMID 29395067]; ENDOU (BioGRID) [PMID 33961781]; EPS8L2 (BioGRID) [PMID 33961781]; ESD (BioGRID) [PMID 35271311]; ESR2 (BioGRID) [PMID 29509190].
MBNL1 interacts with ESRP2 (BioGRID) [PMID 33961781]; EVPL (BioGRID) [PMID 33961781]; FAM162A (BioGRID) [PMID 33961781]; FAM50A (BioGRID) [PMID 35271311]; FBXO7 (BioGRID) [PMID 27503909]; FCHSD1 (BioGRID) [PMID 33961781]; FGA (BioGRID) [PMID 33961781]; FGB (BioGRID) [PMID 33961781]; FGG (BioGRID) [PMID 33961781]; FHL2 (BioGRID) [PMID 33961781]; FN1 (BioGRID) [PMID 19738201]; GBP1 (BioGRID) [PMID 33961781]; GC (BioGRID) [PMID 33961781]; GLTP (BioGRID) [PMID 33961781]; GLUL (BioGRID) [PMID 33961781]; GM2A (BioGRID) [PMID 33961781]; GOLGA2 (BioGRID) [PMID 33961781]; GSDMA (BioGRID) [PMID 33961781]; GSTK1 (BioGRID) [PMID 33961781]; H1-5 (BioGRID) [PMID 33961781]; H2AC20 (BioGRID) [PMID 33961781]; H2AX (BioGRID) [PMID 33961781]; H3-7 (BioGRID) [PMID 33961781]; HAL (BioGRID) [PMID 33961781]; HEPHL1 (BioGRID) [PMID 33961781].
MBNL1 interacts with HLA-DRA (BioGRID) [PMID 33961781]; HLA-DRB1 (BioGRID) [PMID 33961781]; HMGCS1 (BioGRID) [PMID 33961781]; HMOX1 (BioGRID) [PMID 33961781]; HNRNPA1 (BioGRID) [PMID 34079125]; HNRNPA2B1 (BioGRID) [PMID 21900255]; HNRNPF (BioGRID) [PMID 21900255]; HNRNPH1 (IntAct/BioGRID) [PMID 16946708, 21900255]; HNRNPH2 (BioGRID) [PMID 21900255]; HNRNPH3 (BioGRID) [PMID 21900255]; HNRNPK (BioGRID) [PMID 21900255]; HNRNPL (BioGRID) [PMID 21900255, 28611215]; HP (BioGRID) [PMID 33961781]; HPGD (BioGRID) [PMID 33961781]; HPX (BioGRID) [PMID 33961781]; HRG (BioGRID) [PMID 33961781]; HSCB (IntAct/BioGRID) [PMID 28380382]; HSPA1A (BioGRID) [PMID 33961781]; HSPA1B (BioGRID) [PMID 33961781]; HSPA7 (BioGRID) [PMID 33961781]; HSPA8 (BioGRID) [PMID 33961781]; IARS2 (IntAct/BioGRID) [PMID 28514442, 33961781]; IDH2 (BioGRID) [PMID 33961781]; IDH3A (IntAct/BioGRID) [PMID 21988832]; IFI16 (BioGRID) [PMID 33961781].
MBNL1 interacts with IGHM (BioGRID) [PMID 33961781]; IGLC2 (BioGRID) [PMID 33961781]; IGLL5 (BioGRID) [PMID 33961781]; IL1RN (BioGRID) [PMID 33961781]; IL36G (BioGRID) [PMID 33961781]; IL36RN (BioGRID) [PMID 33961781]; IRF2BP1 (IntAct/BioGRID) [PMID 27173435]; ITGA4 (BioGRID) [PMID 22623428]; ITSN2 (BioGRID) [PMID 22558309]; IVL (BioGRID) [PMID 33961781]; KLK10 (BioGRID) [PMID 33961781]; KLK7 (BioGRID) [PMID 33961781]; KRT17 (BioGRID) [PMID 29859926]; LCP1 (BioGRID) [PMID 33961781]; LGALS7 (BioGRID) [PMID 33961781]; LGALS7B (BioGRID) [PMID 33961781]; MACROH2A1 (BioGRID) [PMID 33961781]; MANF (BioGRID) [PMID 35271311]; MAX (BIND) [PMID 12808131]; MBNL2 (IntAct/BioGRID) [PMID 26186194, 28514442, 33961781]; MBNL3 (IntAct/BioGRID) [PMID 26186194, 28514442, 33961781]; MYC (BIND) [PMID 12808131]; MYO1B (BioGRID) [PMID 33961781]; NAGK (BioGRID) [PMID 33961781]; NAPA (BioGRID) [PMID 33961781].
MBNL1 interacts with NCCRP1 (BioGRID) [PMID 33961781]; NDRG1 (BioGRID) [PMID 33961781]; NDRG2 (BioGRID) [PMID 33961781]; NEFH (BioGRID) [PMID 33961781]; NIBAN2 (BioGRID) [PMID 33961781]; NLE1 (BioGRID) [PMID 37689310]; NLRP2 (BioGRID) [PMID 33961781]; NLRX1 (BioGRID) [PMID 33961781]; NR2C2 (BioGRID) [PMID 30463901]; NSDHL (BioGRID) [PMID 33961781]; NUP35 (BioGRID) [PMID 32344865]; ORM1 (BioGRID) [PMID 33961781]; OXSR1 (BioGRID) [PMID 33961781]; PAX9 (IntAct/BioGRID) [PMID 35140242]; PCYT1A (BioGRID) [PMID 33961781]; PGRMC2 (BioGRID) [PMID 33961781]; PICALM (BioGRID) [PMID 33961781]; PKM (BioGRID) [PMID 34133714]; PKP1 (BioGRID) [PMID 33961781]; PKP3 (BioGRID) [PMID 33961781]; PLA2G4B (BioGRID) [PMID 33961781]; PLA2G4D (BioGRID) [PMID 33961781]; PLA2G4E (BioGRID) [PMID 33961781]; PLEKHA4 (BioGRID) [PMID 31091453]; PLIN2 (BioGRID) [PMID 33961781].
MBNL1 interacts with POF1B (BioGRID) [PMID 33961781]; PPL (BioGRID) [PMID 33961781]; PPP1R13L (BioGRID) [PMID 33961781]; PPP2R5A (BioGRID) [PMID 33961781]; PPP2R5B (BioGRID) [PMID 33961781]; PPP4R1 (BioGRID) [PMID 33961781]; PRPF39 (BioGRID) [PMID 34133714]; PSMB8 (BioGRID) [PMID 33961781]; PSMD10 (BioGRID) [PMID 33961781]; QKI (BioGRID) [PMID 34133714]; RAB18 (BioGRID) [PMID 33961781]; RAB38 (BioGRID) [PMID 33961781]; RAB3D (BioGRID) [PMID 33961781]; RAB5A (BioGRID) [PMID 33961781]; RAB5B (BioGRID) [PMID 33961781]; RBFOX2 (IntAct/BioGRID) [PMID 26186194, 28514442, 34133714]; RBM39 (BioGRID) [PMID 28302793]; RBM47 (BioGRID) [PMID 29395067]; RBPMS (BioGRID) [PMID 34133714]; RDH12 (BioGRID) [PMID 33961781]; RFWD3 (IntAct/BioGRID) [PMID 26496610]; ROPN1 (IntAct/BioGRID) [PMID 28514442, 33961781]; RPL21 (BioGRID) [PMID 34133714]; RPS4Y2 (BioGRID) [PMID 33961781]; S100A2 (BioGRID) [PMID 33961781].
MBNL1 interacts with SAP30 (BioGRID) [PMID 35271311]; SBSN (BioGRID) [PMID 33961781]; SDR16C5 (BioGRID) [PMID 33961781]; SDR9C7 (BioGRID) [PMID 33961781]; SEPTIN8 (BioGRID) [PMID 33961781]; SERPINA1 (BioGRID) [PMID 33961781]; SERPINA3 (BioGRID) [PMID 33961781]; SERPINB13 (BioGRID) [PMID 33961781]; SERPINB3 (BioGRID) [PMID 33961781]; SERPINB4 (BioGRID) [PMID 33961781]; SERPINB7 (BioGRID) [PMID 33961781]; SERPINF1 (BioGRID) [PMID 33961781]; SH3GL1 (BioGRID) [PMID 33961781]; SH3GLB2 (BioGRID) [PMID 33961781]; SNRNP40 (BioGRID) [PMID 37689310]; SNRPA (BioGRID) [PMID 34133714]; SOX15 (IntAct/BioGRID) [PMID 35140242]; SP7 (IntAct/BioGRID) [PMID 35140242]; SPTBN2 (BioGRID) [PMID 33961781]; SSBP4 (IntAct/BioGRID) [PMID 26186194, 28514442, 33961781]; STAT3 (BioGRID) [PMID 33961781]; STAU1 (BioGRID) [PMID 36232890]; SULT2B1 (BioGRID) [PMID 33961781]; SWSAP1 (IntAct) [PMID 31665741]; TACSTD2 (BioGRID) [PMID 33961781].
MBNL1 interacts with TAF1 (BIND) [PMID 12808131]; TF (BioGRID) [PMID 33961781]; TGM1 (BioGRID) [PMID 33961781]; TGM3 (BioGRID) [PMID 33961781]; TIAL1 (BioGRID) [PMID 22939629]; TJP2 (BioGRID) [PMID 33961781]; TLE3 (BioGRID) [PMID 37689310]; TLE5 (IntAct/BioGRID) [PMID 25416956]; TP53BP1 (IntAct/BioGRID) [PMID 29656893]; TREX2 (BioGRID) [PMID 33961781]; TRIM16 (BioGRID) [PMID 33961781]; TRIM29 (BioGRID) [PMID 33961781]; TRIM67 (BioGRID) [PMID 36215168]; TTC9 (BioGRID) [PMID 35831314]; TYMP (BioGRID) [PMID 33961781]; UFL1 (BioGRID) [PMID 33961781]; VCAM1 (IntAct/BioGRID) [PMID 19738201, 22623428]; VIM (BioGRID) [PMID 33961781]; VTN (BioGRID) [PMID 33961781]; WIF1 (BioGRID) [PMID 33961781]; ZNF143 (IntAct/BioGRID) [PMID 27173435]; ZNF185 (BioGRID) [PMID 33961781]; ZNHIT3 (IntAct/BioGRID) [PMID 21988832].